# Sox2 (SRY (sex determining region Y)-box 2) (part 2 of 5)

Organism: Mus musculus
Source: TFLink, small- and large-scale evidence

Targets, continued:
Csnk2a2, Csnk2b, Cspg4, Cspg4b, Cspg5, Cspp1, Csrnp1, Csrnp2, Csrnp3, Csrp1, Csrp2, Csrp3, Cst3, Cst6, Csta1, Csta2, Cstad, Cstb, Cstdc1, Cstdc2, Cstf1, Cstf2, Cstf2t, Cstf3, Ct47,
Ctag2, Ctbp1, Ctbp2, Ctbs, Ctc1, Ctcf, Ctcfl, Ctdnep1, Ctdp1, Ctdsp1, Ctdsp2, Ctdspl, Ctdspl2, Ctf1, Ctf2, Cth, Cthrc1, Ctif, Ctla2b, Ctnna1, Ctnna2, Ctnna3, Ctnnal1, Ctnnb1, Ctnnbip1,
Ctnnbl1, Ctnnd1, Ctnnd2, Ctns, Ctps1, Ctps2, Ctr9, Ctrb1, Ctrc, Ctrl, Ctsa, Ctsb, Ctsc, Ctsd, Ctse, Ctsf, Ctsg, Ctsh, Ctsk, Ctsl, Ctsll3, Ctso, Ctsr, Ctsw, Ctsz,
Cttn, Cttnbp2, Cttnbp2nl, Ctu1, Ctu2, Ctxn1, Ctxn2, Ctxn3, Ctxnd1, Cubn, Cuedc1, Cuedc2, Cul1, Cul2, Cul3, Cul4a, Cul4b, Cul5, Cul7, Cul9, Cuta, Cutal, Cutc, Cux1, Cux2,
Cuzd1, Cwc15, Cwc22, Cwc25, Cwc27, Cwf19l1, Cwf19l2, Cwh43, Cx3cl1, Cxadr, Cxcl1, Cxcl10, Cxcl11, Cxcl12, Cxcl14, Cxcl16, Cxcl17, Cxcl2, Cxcl3, Cxcl5, Cxcr1, Cxcr2, Cxcr3, Cxcr4, Cxcr5,
Cxcr6, Cxxc1, Cxxc4, Cxxc5, Cyb561, Cyb561a3, Cyb561d1, Cyb561d2, Cyb5a, Cyb5b, Cyb5d1, Cyb5d2, Cyb5r1, Cyb5r2, Cyb5r3, Cyb5r4, Cyb5rl, Cyba, Cybb, Cybc1, Cyc1, Cycs, Cyct, Cyfip1, Cyfip2,
Cygb, Cyhr1, Cyld, Cym, Cyp11a1, Cyp11b2, Cyp17a1, Cyp1a1, Cyp1b1, Cyp20a1, Cyp21a1, Cyp24a1, Cyp26a1, Cyp26b1, Cyp26c1, Cyp27a1, Cyp27b1, Cyp2ab1, Cyp2b10, Cyp2b23, Cyp2c23, Cyp2c70, Cyp2d10, Cyp2d22, Cyp2d26,
Cyp2d34, Cyp2f2, Cyp2j12, Cyp2j13, Cyp2j6, Cyp2j9, Cyp2r1, Cyp2s1, Cyp2t4, Cyp2u1, Cyp2w1, Cyp39a1, Cyp3a13, Cyp46a1, Cyp4a10, Cyp4b1, Cyp4f13, Cyp4f14, Cyp4f15, Cyp4f16, Cyp4f17, Cyp4f18, Cyp4v3, Cyp51, Cyp7b1,
Cypt3, Cypt4, Cyren, Cyria, Cyrib, Cys1, Cysltr2, Cysrt1, Cystm1, Cyth1, Cyth2, Cyth3, Cyth4, Cytip, Cytl1, Cyyr1, Czib, D030025P21Rik, D130043K22Rik, D130052B06Rik, D16Ertd472e, D17H6S53E, D1Pas1, D2hgdh, D330020A13Rik,
D3Ertd751e, D430019H16Rik, D430041D05Rik, D5Ertd579e, D630036H23Rik, D630044L22Rik, D630045J12Rik, D7Ertd443e, D830039M14Rik, D8Ertd738e, D930020B18Rik, D930048N14Rik, Daam1, Daam2, Dab1, Dab2, Dab2ip, Dach1, Dach2, Dact1, Dact2, Dact3, Dad1, Dag1, Dagla,
Daglb, Dalrd3, Dao, Dap, Dap3, Dapk1, Dapk2, Dapk3, Dapl1, Dapp1, Dars1, Dars2, Daw1, Daxx, Dazap1, Dazap2, Dazl, Dbf4, Dbh, Dbi, Dbil5, Dbn1, Dbndd1, Dbndd2, Dbnl,
Dbp, Dbr1, Dbt, Dbx1, Dcaf1, Dcaf10, Dcaf11, Dcaf12, Dcaf12l1, Dcaf13, Dcaf15, Dcaf17, Dcaf4, Dcaf5, Dcaf6, Dcaf7, Dcaf8, Dcakd, Dcbld1, Dcbld2, Dcc, Dcdc2a, Dcdc2b, Dcdc2c, Dchs1,
Dchs2, Dck, Dclk1, Dclk2, Dclre1a, Dclre1b, Dclre1c, Dcn, Dcp1a, Dcp1b, Dcp2, Dcph1, Dcps, Dcst1, Dct, Dctd, Dctn1, Dctn2, Dctn3, Dctn4, Dctn5, Dctn6, Dctpp1, Dcun1d1, Dcun1d2,
Dcun1d3, Dcun1d4, Dcun1d5, Dcx, Dcxr, Dda1, Ddah1, Ddah2, Ddb1, Ddb2, Ddc, Ddhd1, Ddhd2, Ddi2, Ddias, Ddit3, Ddit4, Ddit4l, Ddn, Ddost, Ddr1, Ddr2, Ddrgk1, Ddt, Ddx1,
Ddx10, Ddx11, Ddx17, Ddx18, Ddx19a, Ddx19b, Ddx20, Ddx21, Ddx23, Ddx24, Ddx25, Ddx27, Ddx31, Ddx39a, Ddx39b, Ddx3x, Ddx3y, Ddx4, Ddx41, Ddx42, Ddx43, Ddx46, Ddx47, Ddx49, Ddx50,
Ddx51, Ddx52, Ddx54, Ddx55, Ddx56, Ddx59, Ddx6, Ddx60, Deaf1, Decr1, Decr2, Dedd, Dedd2, Def6, Def8, Defb1, Defb11, Defb14, Defb19, Defb23, Defb26, Defb28, Defb29, Defb30, Defb33,
Defb36, Defb41, Defb42, Defb43, Defb45, Degs1, Degs1l, Degs2, Dek, Dele1, Dennd10, Dennd11, Dennd1a, Dennd1b, Dennd1c, Dennd2a, Dennd2b, Dennd2c, Dennd2d, Dennd3, Dennd4a, Dennd4b, Dennd4c, Dennd5a, Dennd5b,
Dennd6a, Dennd6b, Denr, Depdc1a, Depdc1b, Depdc5, Depdc7, Depp1, Deptor, Dera, Derl1, Derl2, Derl3, Derpc, Des, Desi1, Desi2, Det1, Deup1, Dexi, Dffa, Dffb, Dgat1, Dgat2, Dgcr2,
Dgcr6, Dgcr8, Dgka, Dgkb, Dgkd, Dgke, Dgkg, Dgkh, Dgki, Dgkk, Dgkq, Dgkz, Dglucy, Dguok, Dhcr24, Dhcr7, Dhdds, Dhdh, Dhfr, Dhh, Dhodh, Dhps, Dhrs1, Dhrs11, Dhrs13,
Dhrs3, Dhrs4, Dhrs7, Dhrs7b, Dhrs7c, Dhrs9, Dhtkd1, Dhx15, Dhx16, Dhx29, Dhx30, Dhx32, Dhx33, Dhx34, Dhx35, Dhx36, Dhx37, Dhx38, Dhx40, Dhx57, Dhx58, Dhx8, Dhx9, Diablo, Diaph1,
Diaph2, Diaph3, Dicer1, Dido1, Dimt1, Dio1, Dio2, Dio3, Dip2a, Dip2b, Dip2c, Dipk1a, Dipk1b, Dipk1c, Dipk2a, Diras2, Dis3, Dis3l, Dis3l2, Disc1, Disp1, Disp2, Disp3, Dixdc1, Dkc1,
Dkk1, Dkk2, Dkk3, Dkkl1, Dlat, Dlc1, Dld, Dlec1, Dleu7, Dlg1, Dlg2, Dlg3, Dlg4, Dlg5, Dlgap1, Dlgap2, Dlgap3, Dlgap4, Dlgap5, Dlk1, Dlk2, Dll1, Dll3, Dll4, Dlst,
Dlx1, Dlx2, Dlx3, Dlx4, Dlx5, Dlx6, Dmac1, Dmac2, Dmac2l, Dmap1, Dmbt1, Dmbx1, Dmc1, Dmd, Dmgdh, Dmkn, Dmp1, Dmpk, Dmrt1, Dmrt2, Dmrta1, Dmrta2, Dmrtb1, Dmrtc2, Dmtf1,
Dmtn, Dmwd, Dmxl1, Dmxl2, Dna2, Dnaaf1, Dnaaf10, Dnaaf11, Dnaaf19, Dnaaf2, Dnaaf3, Dnaaf4, Dnaaf5, Dnaaf6, Dnaaf8, Dnah1, Dnah10, Dnah14, Dnah17, Dnah2, Dnah5, Dnah6, Dnah7a, Dnah7b, Dnah7c,
Dnah8, Dnah9, Dnai1, Dnai2, Dnai3, Dnai4, Dnai7, Dnaja1, Dnaja2, Dnaja3, Dnaja4, Dnajb1, Dnajb11, Dnajb12, Dnajb14, Dnajb2, Dnajb3, Dnajb4, Dnajb5, Dnajb6, Dnajb8, Dnajb9, Dnajc1, Dnajc10, Dnajc11,
Dnajc12, Dnajc13, Dnajc14, Dnajc15, Dnajc16, Dnajc17, Dnajc18, Dnajc19, Dnajc2, Dnajc21, Dnajc22, Dnajc24, Dnajc25, Dnajc27, Dnajc28, Dnajc3, Dnajc30, Dnajc4, Dnajc5, Dnajc5b, Dnajc6, Dnajc7, Dnajc8, Dnajc9, Dnal1,
Dnal4, Dnali1, Dnase1, Dnase1l1, Dnase1l2, Dnase1l3, Dnase2a, Dnd1, Dner, Dnhd1, Dnlz, Dnm1, Dnm1l, Dnm2, Dnm3, Dnmbp, Dnmt1, Dnmt3a, Dnmt3b, Dnmt3l, Dnpep, Dnph1, Dnttip1, Dnttip2, Doc2a,
Doc2b, Doc2g, Dock1, Dock10, Dock11, Dock2, Dock3, Dock4, Dock5, Dock6, Dock7, Dock8, Dock9, Dohh, Dok1, Dok2, Dok3, Dok4, Dok5, Dok6, Dok7, Dolk, Dolpp1, Donson, Dop1a,
Dop1b, Dot1l, Dpagt1, Dpcd, Dpep1, Dpep2, Dpep3, Dpf1, Dpf2, Dpf3, Dph1, Dph2, Dph3, Dph5, Dph6, Dph7, Dpm1, Dpm2, Dpm3, Dpp10, Dpp3, Dpp4, Dpp6, Dpp7, Dpp8,
Dpp9, Dppa1, Dppa2, Dppa3, Dppa4, Dppa5a, Dpt, Dpy19l1, Dpy19l2, Dpy19l3, Dpy19l4, Dpy30, Dpyd, Dpys, Dpysl2, Dpysl3, Dpysl4, Dpysl5, Dqx1, Dr1, Dram1, Dram2, Drap1, Draxin, Drc1,
Drc10, Drc11, Drc11l, Drc12, Drc2, Drc3, Drc4, Drc5, Drc7, Drc8, Drd1, Drd2, Drd4, Drd5, Drg1, Drg2, Drgx, Drosha, Drp2, Dsc1, Dsc2, Dsc3, Dscam, Dscaml1, Dscc1,
Dse, Dsel, Dsg2, Dsg3, Dsg4, Dsn1, Dsp, Dst, Dstn, Dstyk, Dtd1, Dtd2, Dthd1, Dtl, Dtna, Dtnb, Dtnbp1, Dtwd1, Dtwd2, Dtx1, Dtx2, Dtx3, Dtx3l, Dtx4, Dtymk,
Duox2, Duoxa1, Duoxa2, Dus1l, Dus2, Dus3l, Dus4l, Dusp1, Dusp10, Dusp11, Dusp12, Dusp13, Dusp14, Dusp15, Dusp16, Dusp18, Dusp19, Dusp2, Dusp22, Dusp23, Dusp26, Dusp28, Dusp29, Dusp3, Dusp4,
Dusp5, Dusp6, Dusp7, Dusp8, Dusp9, Dut, Dux, Duxf4, Dvl1, Dvl2, Dvl3, Dxo, Dydc1, Dydc2, Dym, Dynap, Dync1h1, Dync1i1, Dync1i2, Dync1li1, Dync1li2, Dync2h1, Dync2i1, Dync2li1, Dynll1,
Dynll2, Dynlrb1, Dynlrb2, Dynlt1, Dynlt2b, Dynlt3, Dynlt4, Dyrk1a, Dyrk1b, Dyrk2, Dyrk3, Dyrk4, Dysf, Dytn, Dzank1, Dzip1, Dzip1l, Dzip3, E030030I06Rik, E130114P18Rik, E130116L18Rik, E130208F15Rik, E230025N22Rik, E2f1, E2f2,
E2f3, E2f4, E2f5, E2f6, E2f7, E2f8, E330034G19Rik, E4f1, Eaf1, Eaf2, Eapp, Ears2, Ebag9, Ebf1, Ebf2, Ebf3, Ebf4, Ebi3, Ebna1bp2, Ebp, Ebpl, Ecd, Ece1, Ece2, Ecel1,
Ech1, Echdc1, Echdc2, Echdc3, Echs1, Eci1, Eci2, Eci3, Ecm1, Ecm2, Ecpas, Ecrg4, Ecscr, Ecsit, Ect2, Ect2l, Eda, Eda2r, Edar, Edaradd, Edc3, Edc4, Eddm13, Edem1, Edem2,
Edem3, Edf1, Edil3, Edn1, Edn2, Edn3, Ednra, Ednrb, Edrf1, Eea1, Eed, Eef1a1, Eef1a2, Eef1akmt1, Eef1akmt2, Eef1akmt3, Eef1akmt4, Eef1b2, Eef1d, Eef1e1, Eef1g, Eef2, Eef2k, Eef2kmt, Eefsec,
Eeig1, Eeig2, Eepd1, Efcab10, Efcab11, Efcab12, Efcab14, Efcab15, Efcab3, Efcab5, Efcab6, Efcab7, Efcab8, Efcab9, Efcc1, Efemp1, Efemp2, Efhb, Efhc1, Efhc2, Efhd1, Efhd2, Efl1, Efna1, Efna2,
Efna3, Efna4, Efna5, Efnb1, Efnb2, Efnb3, Efr3a, Efr3b, Efs, Eftud2, Egf, Egfem1, Egfl7, Egflam, Egfr, Egln1, Egln2, Egln3, Egr1, Egr2, Egr3, Egr4, Ehbp1, Ehbp1l1, Ehd1,
Ehd2, Ehd3, Ehd4, Ehf, Ehhadh, Ehmt1, Ehmt2, Ei24, Eid1, Eid2, Eid2b, Eif1, Eif1a, Eif1ad, Eif1ad7, Eif1ax, Eif1b, Eif2a, Eif2ak1, Eif2ak2, Eif2ak3, Eif2ak4, Eif2b1, Eif2b2, Eif2b3,
Eif2b4, Eif2b5, Eif2d, Eif2s1, Eif2s2, Eif2s3x, Eif2s3y, Eif3a, Eif3b, Eif3c, Eif3d, Eif3e, Eif3f, Eif3g, Eif3h, Eif3i, Eif3j1, Eif3j2, Eif3k, Eif3l, Eif3m, Eif4a1, Eif4a2, Eif4a3, Eif4a3l1,
Eif4b, Eif4e, Eif4e1b, Eif4e2, Eif4e3, Eif4ebp1, Eif4ebp2, Eif4enif1, Eif4g1, Eif4g2, Eif4g3, Eif4h, Eif5, Eif5a, Eif5a2, Eif5b, Eif6, Eipr1, Elac1, Elac2, Elapor1, Elapor2, Elavl1, Elavl2, Elavl3,
Elavl4, Elf1, Elf2, Elf3, Elf4, Elf5, Elfn1, Elfn2, Elk1, Elk3, Elk4, Ell, Ell2, Ell3, Elmo1, Elmo2, Elmo3, Elmod1, Elmod2, Elmod3, Eln, Eloa, Elob, Elobl, Eloc,
Elof1, Elovl1, Elovl2, Elovl3, Elovl4, Elovl5, Elovl6, Elovl7, Elp1, Elp2, Elp3, Elp4, Elp5, Elp6, Emb, Emc1, Emc10, Emc2, Emc3, Emc4, Emc6, Emc7, Emc8, Emc9, Emcn,
Emd, Eme1, Eme2, Emg1, Emid1, Emilin1, Emilin2, Emilin3, Eml1, Eml2, Eml3, Eml4, Eml5, Eml6, Emp1, Emp2, Emp3, Emsy, Emx1, Emx2, En1, En2, Enah, Enam, Enc1,
Endod1, Endog, Endou, Endov, Eng, Engase, Enho, Enkd1, Enkur, Eno1, Eno2, Eno3, Eno4, Enoph1, Enox1, Enox2, Enpep, Enpp1, Enpp2, Enpp3, Enpp4, Enpp5, Enpp6, Ensa, Enthd1,
Entpd1, Entpd2, Entpd3, Entpd5, Entpd6, Entpd7, Entpd8, Entr1, Entrep1, Entrep2, Entrep3, Eny2, Eogt, Eomes, Ep300, Ep400, Epas1, Epb41, Epb41l1, Epb41l2, Epb41l3, Epb41l4a, Epb41l4b, Epb41l5, Epb42,
Epc1, Epc2, Epcam, Epdr1, Epg5, Epgn, Epha1, Epha10, Epha2, Epha3, Epha4, Epha5, Epha6, Epha7, Epha8, Ephb1, Ephb2, Ephb3, Ephb4, Ephb6, Ephx1, Ephx2, Ephx3, Ephx4, Epm2a,
Epm2aip1, Epn1, Epn2, Epn3, Epo, Epop, Epor, Eppin, Eprs1, Eps15, Eps15l1, Eps8, Eps8l1, Eps8l2, Eps8l3, Eral1, Erap1, Eras, Erbb2, Erbb3, Erbb4, Erbin, Erc1, Erc2, Ercc1,
Ercc2, Ercc3, Ercc4, Ercc5, Ercc6, Ercc6l, Ercc6l2, Ercc8, Ereg, Erfe, Erg, Erg28, Ergic1, Ergic2, Ergic3, Erh, Eri1, Eri2, Eri3, Erich1, Erich2, Erich5, Erich6, Erlec1, Erlin1,
Erlin2, Erln, Ermap, Ermard, Ermardl1, Ermardl2, Ermn, Ermp1, Ern1, Ern2, Ero1a, Ero1b, Erp27, Erp29, Erp44, Errfi1, Esam, Esco1, Esco2, Esd, Esf1, Esp1, Esp4, Esp8, Espl1,
Espn, Espnl, Esr1, Esr2, Esrp1, Esrp2, Esrra, Esrrb, Esrrg, Ess2, Esx1, Esyt1, Esyt2, Esyt3, Etaa1, Etf1, Etfa, Etfb, Etfbkmt, Etfdh, Etfrf1, Ethe1, Etl4, Etnk1, Etnk2,
Etnppl, Ets1, Ets2, Etv1, Etv2, Etv3, Etv4, Etv5, Etv6, Eva1a, Eva1b, Eva1c, Evc, Evc2, Evi2a, Evi2b, Evi5, Evi5l, Evl, Evpl, Evx1, Evx2, Ewsr1, Exd1, Exd2,
Exo1, Exo5, Exoc1, Exoc2, Exoc3, Exoc3l, Exoc3l2, Exoc3l4, Exoc4, Exoc5, Exoc6, Exoc6b, Exoc7, Exoc8, Exog, Exosc1, Exosc10, Exosc2, Exosc3, Exosc4, Exosc5, Exosc7, Exosc8, Exosc9, Exph5,
Ext1, Ext2, Extl1, Extl2, Extl3, Eya1, Eya2, Eya3, Eya4, Ezh1, Ezh2, Ezr, F10, F11, F11r, F12, F13a1, F2, F2r, F2rl1, F2rl2, F3, F5, F8, F830045P16Rik,
F8a, F930017D23Rik, Fa2h, Faah, Faap100, Faap20, Faap24, Fabp1, Fabp12, Fabp3, Fabp4, Fabp5, Fabp7, Fadd, Fads1, Fads2, Fads3, Fads6, Faf1, Faf2, Fah, Fahd1, Fahd2a, Faim, Faim2,
Faiml, Fam107a, Fam107b, Fam110a, Fam110b, Fam110c, Fam110d, Fam111a, Fam114a1, Fam114a2, Fam117a, Fam117b, Fam120a, Fam120b, Fam120c, Fam124a, Fam124b, Fam131a, Fam131b, Fam133b, Fam135a, Fam135b, Fam13a, Fam13b, Fam13c,
Fam149a, Fam149b, Fam151b, Fam161a, Fam161b, Fam162a, Fam162b, Fam163a, Fam163b, Fam167a, Fam167b, Fam168a, Fam168b, Fam169a, Fam169b, Fam170b, Fam171a1, Fam171a2, Fam171b, Fam174a, Fam174b, Fam174c, Fam178b, Fam180a, Fam181a,
Fam181b, Fam184a, Fam184b, Fam185a, Fam186a, Fam186b, Fam187a, Fam187b, Fam193a, Fam193b, Fam204a, Fam209, Fam20a, Fam20b, Fam20c, Fam216a, Fam217b, Fam219a, Fam219b, Fam220a, Fam221a, Fam221b, Fam222a, Fam222b, Fam227a,
Fam227b, Fam228b, Fam229a, Fam229b, Fam234a, Fam234b, Fam237b, Fam240a, Fam240b, Fam241a, Fam241b, Fam243, Fam25a, Fam32a, Fam3a, Fam3b, Fam3c, Fam3d, Fam43a, Fam47c, Fam47e, Fam50a, Fam50b, Fam53a, Fam53b,
Fam53c, Fam72a, Fam76a, Fam76b, Fam78a, Fam78b, Fam81a, Fam89a, Fam89b, Fam8a1, Fam90a1b, Fam91a1, Fam98a, Fam98b, Fam98c, Fan1, Fanca, Fancb, Fancc, Fancd2, Fancd2os, Fance, Fancf, Fancg, Fanci,
Fancl, Fancm, Fank1, Fap, Far1, Far2, Farp1, Farp2, Fars2, Farsa, Farsb, Fas, Fasn, Fastk, Fastkd1, Fastkd2, Fastkd3, Fastkd5, Fat1, Fat2, Fat4, Fate1, Fau, Faxc, Faxdc2,
Fbf1, Fbh1, Fbl, Fblim1, Fbll1, Fbln1, Fbln2, Fbln5, Fbln7, Fbn1, Fbn2, Fbp1, Fbp2, Fbrsl1, Fbxl12, Fbxl13, Fbxl14, Fbxl15, Fbxl16, Fbxl17, Fbxl18, Fbxl19, Fbxl2, Fbxl20, Fbxl21,
Fbxl22, Fbxl3, Fbxl4, Fbxl5, Fbxl6, Fbxl7, Fbxl8, Fbxl9, Fbxo10, Fbxo11, Fbxo15, Fbxo16, Fbxo17, Fbxo2, Fbxo21, Fbxo22, Fbxo24, Fbxo25, Fbxo27, Fbxo28, Fbxo3, Fbxo30, Fbxo31, Fbxo32, Fbxo33,
Fbxo34, Fbxo36, Fbxo38, Fbxo39, Fbxo4, Fbxo40, Fbxo41, Fbxo42, Fbxo43, Fbxo44, Fbxo45, Fbxo46, Fbxo47, Fbxo48, Fbxo5, Fbxo6, Fbxo7, Fbxo8, Fbxo9, Fbxw10, Fbxw11, Fbxw17, Fbxw2, Fbxw20, Fbxw21,
Fbxw27, Fbxw4, Fbxw5, Fbxw7, Fbxw8, Fbxw9, Fcamr, Fcer1g, Fcf1, Fcgbp, Fcgr3, Fcgrt, Fcho1, Fcho2, Fchsd1, Fchsd2, Fcmr, Fcna, Fcor, Fcrl1, Fcrl6, Fcrla, Fcrlb, Fcsk, Fdft1,
Fdps, Fdx1, Fdx2, Fdxacb1, Fdxr, Fech, Fem1a, Fem1al, Fem1b, Fem1c, Fen1, Fer, Fer1l4, Fer1l5, Fermt1, Fermt2, Fermt3, Ferry3, Fes, Fetub, Fev, Fez1, Fez2, Fezf1, Fezf2,
Ffar2, Ffar4, Fga, Fgb, Fgd1, Fgd2, Fgd3, Fgd4, Fgd5, Fgd6, Fgf1, Fgf10, Fgf11, Fgf12, Fgf13, Fgf14, Fgf15, Fgf16, Fgf17, Fgf18, Fgf2, Fgf20, Fgf21, Fgf22, Fgf23,
Fgf3, Fgf4, Fgf5, Fgf6, Fgf7, Fgf8, Fgf9, Fgfbp1, Fgfbp3, Fgfr1, Fgfr1op2, Fgfr2, Fgfr3, Fgfr4, Fgfrl1, Fggy, Fgl2, Fgr, Fh1, Fhad1, Fhdc1, Fhip1a, Fhip1b, Fhip2a, Fhip2b,
Fhit, Fhl1, Fhl2, Fhl3, Fhl4, Fhod1, Fhod3, Fibcd1, Fibp, Ficd, Fig4, Figla, Fign, Fignl1, Filip1, Filip1l, Fimp1, Fip1l1, Fis1, Fitm2, Fiz1, Fjx1, Fkbp10, Fkbp11, Fkbp14,
Fkbp15, Fkbp1a, Fkbp1b, Fkbp2, Fkbp3, Fkbp4, Fkbp5, Fkbp6, Fkbp7, Fkbp8, Fkbp9, Fkbpl, Fkrp, Fktn, Flacc1, Flad1, Flcn, Flg2, Fli1, Flii, Flna, Flnb, Flnc, Flot1, Flot2,
Flrt2, Flrt3, Flt1, Flt3, Flt3l, Flt4, Flvcr1, Flvcr2, Flywch1, Flywch2, Fmc1, Fmn1, Fmn2, Fmnl1, Fmnl2, Fmnl3, Fmo1, Fmo2, Fmo4, Fmo5, Fmo6, Fmod, Fmr1, Fn1, Fn3k,
Fn3krp, Fnbp1, Fnbp1l, Fnbp4, Fndc1, Fndc10, Fndc11, Fndc3a, Fndc3b, Fndc3c1, Fndc4, Fndc7, Fndc9, Fnip1, Fnip2, Fnta, Fntb, Focad, Folh1, Folr1, Fos, Fosb, Fosl1, Fosl2, Foxa1,
Foxa2, Foxa3, Foxb1, Foxb2, Foxc1, Foxc2, Foxd1, Foxd2, Foxd4, Foxe1, Foxe3, Foxf1, Foxf2, Foxg1, Foxh1, Foxi3, Foxj1, Foxj2, Foxj3, Foxk1, Foxk2, Foxl2, Foxl3, Foxm1, Foxn1,
Foxn2, Foxn3, Foxn4, Foxo1, Foxo3, Foxo4, Foxo6, Foxp1, Foxp2, Foxp4, Foxq1, Foxr1, Foxr2, Foxred1, Foxred2, Foxs1, Fpgs, Fpgt, Fpr1, Fra10ac1, Fras1, Frat1, Frat2, Frem1, Frem2,
Frem3, Frg1, Frg2f1, Frk, Frmd3, Frmd4a, Frmd4b, Frmd5, Frmd6, Frmd7, Frmd8, Frmpd1, Frmpd3, Frmpd4, Frrs1, Frrs1l, Frs2, Frs3, Fry, Fryl, Frzb, Fsbp, Fscn1, Fscn2, Fscn3,
Fsd1, Fsd1l, Fsip1, Fsip2, Fsip2l, Fst, Fstl1, Fstl3, Fstl4, Fstl5, Ftdc1, Fth1, Ftl1, Ftmt, Fto, Ftsj1, Ftsj3, Fubp1, Fubp3, Fuca1, Fuca2, Fundc1, Fundc2, Fuom, Furin,
Fus, Fut1, Fut10, Fut2, Fut2b, Fut4, Fut7, Fut8, Fut9, Fuz, Fv1, Fxn, Fxr1, Fxr2, Fxyd1, Fxyd2, Fxyd3, Fxyd4, Fxyd5, Fxyd6, Fyb2, Fyco1, Fyn, Fyttd1, Fzd1,
Fzd10, Fzd2, Fzd3, Fzd4, Fzd5, Fzd6, Fzd7, Fzd8, Fzd9, Fzr1, G0s2, G2e3, G3bp1, G3bp2, G430095P16Rik, G6pc1, G6pc2, G6pc3, G6pdx, Gaa, Gab1, Gab2, Gab3, Gabarap, Gabarapl1,
Gabarapl2, Gabbr1, Gabbr2, Gabpa, Gabpb1, Gabpb2, Gabra1, Gabra2, Gabra3, Gabra4, Gabra5, Gabrb1, Gabrb2, Gabrb3, Gabre, Gabrg1, Gabrp, Gabrr2, Gad1, Gad2, Gadd45a, Gadd45b, Gadd45g, Gadd45gip1, Gadl1,
Gak, Gal, Gal3st1, Gal3st3, Gal3st4, Gale, Galk1, Galk2, Galm, Galns, Galnt1, Galnt10, Galnt11, Galnt13, Galnt15, Galnt16, Galnt17, Galnt18, Galnt2, Galnt3, Galnt4, Galnt5, Galnt6, Galnt7, Galnt9,
Galntl6, Galr1, Galr2, Galr3, Galt, Gamt, Gan, Ganab, Ganc, Gap43, Gapdh, Gapvd1, Gar1, Garem1, Garem2, Garin1a, Garin1b, Garin3, Garin5a, Garin5b, Garnl3, Garre1, Gars1, Gart, Gas1,
Gas2, Gas2l1, Gas2l3, Gas6, Gas7, Gask1a, Gask1b, Gast, Gata2, Gata3, Gata3os, Gata3un, Gata4, Gata5, Gata6, Gatad1, Gatad2a, Gatad2b, Gatb, Gatc, Gatd1, Gatd3a, Gatm, Gba1, Gba2,
Gbe1, Gbf1, Gbgt1, Gbp11, Gbp2, Gbp4, Gbp5, Gbp6, Gbp7, Gbp8, Gbp9, Gbx1, Gbx2, Gca, Gcat, Gcc1, Gcc2, Gcdh, Gcfc2, Gcgr, Gch1, Gchfr, Gck, Gclc, Gclm,
Gcm2, Gcn1, Gcnt1, Gcnt2, Gcnt3, Gcnt4, Gcnt7, Gcsam, Gcsh, Gda, Gdap1, Gdap1l1, Gdap2, Gde1, Gdf1, Gdf10, Gdf11, Gdf15, Gdf2, Gdf3, Gdf5, Gdf6, Gdf7, Gdf9, Gdi1,
Gdi2, Gdnf, Gdpd1, Gdpd2, Gdpd3, Gdpd4, Gdpd5, Gdpgp1, Gem, Gemin2, Gemin4, Gemin5, Gemin6, Gemin7, Gemin8, Gen1, Get1, Get3, Get4, Gfap, Gfer, Gfi1b, Gfm1, Gfm2, Gfod1,
Gfod2, Gfpt1, Gfpt2, Gfra1, Gfra2, Gfra3, Gfra4, Gfral, Gfus, Gfy, Gga1, Gga2, Gga3, Ggact, Ggct, Ggcx, Ggh, Ggn, Ggnbp1, Ggnbp2, Ggps1, Ggt1, Ggt5, Ggt6, Ggt7,
Ggta1, Gh, Ghdc, Ghitm, Ghr, Ghrh, Ghrl, Ghsr, Gid4, Gid8, Gigyf1, Gigyf2, Gimap1, Gimap5, Gimap7, Gimap8, Gimap9, Gimd1, Gin1, Ginm1, Gins1, Gins2, Gins3, Gins4, Gip,
Gipc1, Gipc2, Gipc3, Git1, Git2, Gja1, Gja3, Gja4, Gja5, Gja8, Gjb1, Gjb2, Gjb3, Gjb4, Gjb5, Gjb6, Gjc1, Gjc2, Gjc3, Gjd2, Gjd3, Gjd4, Gje1, Gk, Gk5,
Gkap1, Gkn2, Gkn3, Gla, Glb1, Glb1l, Glb1l2, Glb1l3, Glcci1, Glce, Gldc, Gldn, Gle1, Glg1, Gli1, Gli2, Gli3, Glipr1, Glipr1l1, Glipr1l2, Glipr2, Glis1, Glis2, Glis3, Glmn,
Glmp, Glo1, Glod4, Glp1r, Glp2r, Glra1, Glra2, Glra3, Glrb, Glrp1, Glrx, Glrx2, Glrx3, Glrx5, Gls, Gls2, Glt28d2, Glt6d2, Glt8d1, Glt8d2, Gltd3, Gltp, Gltpd2, Glud1, Glul,
Glyat, Glyctk, Glyr1, Gm10032, Gm10118, Gm10135, Gm10153, Gm10190, Gm10203, Gm10271, Gm10295, Gm10300, Gm10306, Gm10308, Gm10309, Gm10310, Gm10337, Gm10382, Gm10384, Gm10392, Gm10406, Gm10428, Gm10447, Gm10521, Gm10549,
Gm10563, Gm10577, Gm10642, Gm10643, Gm10644, Gm10645, Gm10654, Gm10699, Gm10715, Gm10717, Gm10718, Gm10719, Gm10720, Gm10722, Gm10762, Gm10775, Gm10778, Gm10782, Gm10797, Gm10800, Gm10801, Gm10837, Gm10840, Gm10842, Gm10912,
Gm10941, Gm10944, Gm10959, Gm10961, Gm10964, Gm10974, Gm11032, Gm11037, Gm11042, Gm11060, Gm11077, Gm11099, Gm11110, Gm11114, Gm11116, Gm11146, Gm11149, Gm11168, Gm11172, Gm11175, Gm11214, Gm11437, Gm11444, Gm11627, Gm11733,
Gm11939, Gm11992, Gm12185, Gm12258, Gm12353, Gm12689, Gm12728, Gm128, Gm12886, Gm13030, Gm13090, Gm13274, Gm13283, Gm13539, Gm13547, Gm136, Gm13889, Gm14137, Gm14190, Gm14214, Gm14305, Gm14322, Gm14325, Gm14326, Gm14393,
Gm14401, Gm14403, Gm14410, Gm14412, Gm14418, Gm14443, Gm14569, Gm15294, Gm15446, Gm1553, Gm15557, Gm1587, Gm16181, Gm16223, Gm16253, Gm17067, Gm17087, Gm17174, Gm17268, Gm17324, Gm17332, Gm17349, Gm17416, Gm17428, Gm17535,
Gm17545, Gm17617, Gm17720, Gm19426, Gm19684, Gm20379, Gm20390, Gm20403, Gm20422, Gm20431, Gm20441, Gm20449, Gm20458, Gm20479, Gm20503, Gm20509, Gm20517, Gm20518, Gm20521, Gm20532, Gm20537, Gm20538, Gm20604, Gm20661, Gm20662,
Gm20671, Gm20683, Gm20695, Gm20696, Gm20715, Gm20721, Gm21060, Gm21083, Gm21411, Gm21738, Gm21836, Gm21886, Gm21958, Gm21961, Gm21969, Gm21970, Gm21974, Gm21976, Gm21981, Gm21985, Gm21992, Gm2237, Gm2381, Gm26566, Gm26596,
Gm266, Gm26602, Gm26620, Gm2663, Gm26741, Gm26920, Gm26938, Gm26965, Gm27021, Gm27029, Gm28036, Gm28038, Gm28041, Gm28042, Gm28043, Gm28044, Gm28047, Gm28051, Gm28053, Gm28230, Gm28305, Gm28308, Gm28374, Gm28434, Gm28539,
Gm28557, Gm28778, Gm28845, Gm29106, Gm29394, Gm29427, Gm29609, Gm2a, Gm3248, Gm3336, Gm3411, Gm3453, Gm3468, Gm3543, Gm3604, Gm3625, Gm3646, Gm37240, Gm3727, Gm3739, Gm37988, Gm38303, Gm4131, Gm42420, Gm42543,
Gm42674, Gm42688, Gm42715, Gm42791, Gm42878, Gm42906, Gm42957, Gm43191, Gm43302, Gm43517, Gm43552, Gm43720, Gm43738, Gm44503, Gm4491, Gm4779, Gm4791, Gm4792, Gm4861, Gm4922, Gm49342, Gm49486, Gm4952, Gm49948, Gm5082,
Gm5089, Gm5105, Gm5108, Gm5111, Gm5113, Gm5134, Gm5141, Gm5148, Gm527, Gm5414, Gm5444, Gm5447, Gm5464, Gm5468, Gm5475, Gm5617, Gm5627, Gm5784, Gm57858, Gm5901, Gm5916, Gm6020, Gm6034, Gm6569, Gm6658,
Gm6871, Gm6899, Gm7008, Gm7276, Gm7324, Gm8113, Gm815, Gm8206, Gm826, Gm8369, Gm8439, Gm867, Gm9376, Gm94, Gm973, Gm9758, Gm9776, Gm9817, Gm9821, Gm9837, Gm9903, Gm9918, Gm9922, Gm9925, Gm9936,
Gm9945, Gm9949, Gm9955, Gm9956, Gm9958, Gm9961, Gm9978, Gm9996, Gmcl1, Gmds, Gmeb1, Gmeb2, Gmfb, Gmfg, Gmip, Gmnn, Gmppa, Gmppb, Gmpr, Gmpr2, Gmps, Gna11, Gna12, Gna13, Gna14,
Gna15, Gnai1, Gnai2, Gnai3, Gnal, Gnao1, Gnaq, Gnas, Gnat1, Gnat2, Gnaz, Gnb1, Gnb1l, Gnb2, Gnb3, Gnb4, Gnb5, Gne, Gng10, Gng11, Gng12, Gng13, Gng14, Gng2, Gng3,
Gng4, Gng5, Gng7, Gng8, Gngt2, Gnl1, Gnl2, Gnl3, Gnl3l, Gnmt, Gnpat, Gnpda1, Gnpda2, Gnpnat1, Gnptab, Gnptg, Gns, Golga1, Golga2, Golga3, Golga4, Golga5, Golga7, Golga7b, Golgb1,
Golim4, Golm1, Golm2, Golph3, Golph3l, Golt1a, Golt1b, Gon4l, Gon7, Gopc, Gorab, Gorasp1, Gorasp2, Gosr1, Gosr2, Got1, Got1l1, Got2, Gp1bb, Gp9, Gpa33, Gpaa1, Gpalpp1, Gpam, Gpank1,
Gpat2, Gpat3, Gpat4, Gpatch1, Gpatch11, Gpatch2, Gpatch2l, Gpatch3, Gpatch4, Gpatch8, Gpbp1, Gpbp1l1, Gpc1, Gpc2, Gpc4, Gpc5, Gpc6, Gpcpd1, Gpd1, Gpd1l, Gpd2, Gper1, Gpha2, Gphn, Gphr,
Gpi1, Gpkow, Gpld1, Gpm6a, Gpm6b, Gpn1, Gpn2, Gpn3, Gpnmb, Gpr107, Gpr108, Gpr12, Gpr132, Gpr135, Gpr137, Gpr137b, Gpr137c, Gpr139, Gpr141, Gpr142, Gpr143, Gpr146, Gpr149, Gpr150, Gpr151,
Gpr152, Gpr153, Gpr155, Gpr156, Gpr157, Gpr158, Gpr160, Gpr162, Gpr165, Gpr17, Gpr173, Gpr176, Gpr179, Gpr180, Gpr19, Gpr20, Gpr21, Gpr25, Gpr26, Gpr27, Gpr3, Gpr35, Gpr37, Gpr39, Gpr4,
Gpr45, Gpr61, Gpr62, Gpr63, Gpr68, Gpr75, Gpr83, Gpr85, Gpr87, Gpr88, Gprasp1, Gprasp3, Gprc5a, Gprc5b, Gprc5c, Gprin1, Gprin2, Gprin3, Gps1, Gps2, Gpsm1, Gpsm2, Gpt, Gpt2, Gpx1,
Gpx2, Gpx3, Gpx4, Gpx6, Gpx7, Gpx8, Gramd1a, Gramd1b, Gramd1c, Gramd2a, Gramd2b, Gramd4, Grap, Grb10, Grb14, Grb2, Grb7, Grcc10, Greb1, Greb1l, Grem1, Grem2, Grep1, Grhl1, Grhl2,
Grhl3, Grhpr, Gria1, Gria2, Gria3, Gria4, Grid1, Grid2, Grid2ip, Grifin, Grik2, Grik3, Grik4, Grik5, Grin1, Grin2a, Grin2b, Grin2c, Grin2d, Grin3a, Grin3b, Grina, Grip1, Grip2, Gripap1,
Grk1, Grk2, Grk3, Grk4, Grk5, Grk6, Grm1, Grm2, Grm3, Grm4, Grm6, Grm7, Grm8, Grn, Grp, Grpel1, Grpel2, Grsf1, Grtp1, Grwd1, Gsap, Gsc, Gsc2, Gscdt, Gsdma,
Gsdma2, Gsdmc4, Gsdmd, Gsdme, Gse1, Gsg1, Gsg1l, Gsk3a, Gsk3b, Gskip, Gsn, Gspt1, Gspt2, Gsr, Gss, Gsta1, Gsta2, Gsta3, Gsta4, Gsta5, Gstcd, Gstk1, Gstm1, Gstm2, Gstm3,
Gstm4, Gstm5, Gstm6, Gstm7, Gsto1, Gsto2, Gstp1, Gstp2, Gstp3, Gstt1, Gstt2, Gstt3, Gstz1, Gsx1, Gsx2, Gtf2a1, Gtf2a1l, Gtf2a2, Gtf2b, Gtf2e1, Gtf2e2, Gtf2f1, Gtf2f2, Gtf2h1, Gtf2h2,
Gtf2h3, Gtf2h4, Gtf2h5, Gtf2i, Gtf2ird1, Gtf2ird2, Gtf3a, Gtf3c1, Gtf3c2, Gtf3c3, Gtf3c4, Gtf3c5, Gtf3c6, Gtpbp1, Gtpbp10, Gtpbp2, Gtpbp3, Gtpbp4, Gtpbp6, Gtpbp8, Gtse1, Gtsf1, Gtsf1l, Guca1b, Guca2a,
Gucd1, Gucy1a1, Gucy1a2, Gucy1b1, Gucy1b2, Gucy2c, Gucy2g, Guf1, Guk1, Gulo, Gulp1, Gusb, Gxylt1, Gxylt2, Gyg1, Gypa, Gys1, Gys2, Gzf1, Gzma, Gzmb, Gzmk, Gzmm, Gzmn, H13,
H1f0, H1f1, H1f10, H1f2, H1f3, H1f4, H1f5, H1f6, H1f7, H1f8, H1f9, H2-Aa, H2-Ab1, H2-D1, H2-DMa, H2-DMb1, H2-DMb2, H2-Eb1, H2-Eb2, H2-K1, H2-M10.1, H2-M2, H2-M5, H2-Oa, H2-Ob,
H2-Q1, H2-Q10, H2-Q4, H2-Q6, H2-Q7, H2-T10, H2-T13, H2-T22, H2-T23, H2-T24, H2-T25, H2-T5, H2ab3, H2ac1, H2ac10, H2ac11, H2ac12, H2ac13, H2ac15, H2ac18, H2ac20, H2ac21, H2ac22, H2ac23, H2ac25,
H2ac4, H2ac6, H2ac7, H2ac8, H2aj, H2ax, H2az1, H2az2, H2bc1, H2bc12, H2bc14, H2bc18, H2bc21, H2bc22, H2bc27, H2bc3, H2bc4, H2bc7, H2bc9, H3-3a, H3c1, H3c2, H4c1, H60b, H60c,
H6pd, Habp2, Habp4, Hacd1, Hacd2, Hacd3, Hacd4, Hace1, Hacl1, Hacl2, Hadh, Hadha, Hadhb, Hagh, Haghl, Hal, Hand1, Hand2, Hap1, Hapln1, Hapln2, Hapln3, Hapln4, Harbi1, Hars1,
Hars2, Has2, Has3, Haspin, Hat1, Haus1, Haus2, Haus3, Haus4, Haus5, Haus6, Haus7, Haus8, Havcr2, Hax1, Hba-a1, Hba-x, Hbb-bh1, Hbb-y, Hbegf, Hbp1, Hbq1a, Hbq1b, Hbs1l, Hc,
Hcar1, Hcar2, Hccs, Hcfc1, Hcfc1r1, Hcfc2, Hck, Hcls1, Hcn1, Hcn2, Hcn3, Hcn4, Hcrtr1, Hcrtr2, Hdac1, Hdac10, Hdac11, Hdac4, Hdac5, Hdac6, Hdac7, Hdac8, Hdac9, Hdc, Hddc2,
Hddc3, Hdgf, Hdgfl2, Hdgfl3, Hdhd2, Hdhd3, Hdhd5, Hdlbp, Hdx, Heatr1, Heatr3, Heatr5a, Heatr5b, Heatr6, Hebp1, Hebp2, Heca, Hectd1, Hectd2, Hectd3, Hectd4, Hecw1, Hecw2, Heg1, Helb,
Hells, Helq, Helt, Helz, Helz2, Hemgn, Hemk1, Hemk2, Henmt1, Hepacam2, Herc1, Herc2, Herc3, Herc4, Herc6, Herpud1, Herpud2, Hes1, Hes2, Hes3, Hes5, Hes6, Hes7, Hesx1, Hexa,
Hexb, Hexd, Hexim1, Hexim2, Hey2, Heyl, Hfe, Hfm1, Hgd, Hgf, Hgfac, Hgh1, Hgs, Hgsnat, Hhat, Hhatl, Hhex, Hhip, Hhipl1, Hhla1, Hibadh, Hibch, Hic1, Hic2, Hid1,
Hif1a, Hif1an, Hif3a, Higd1a, Higd1b, Higd1c, Higd2a, Hikeshi, Hilpda, Hinfp, Hint1, Hint2, Hint3, Hip1, Hip1r, Hipk1, Hipk2, Hipk3, Hipk4, Hira, Hirip3, Hist1h2ap, Hivep1, Hivep2, Hivep3,
Hjurp, Hk1, Hk2, Hk3, Hkdc1, Hlcs, Hlf, Hltf, Hlx, Hmbox1, Hmbs, Hmces, Hmcn1, Hmcn2, Hmg20a, Hmg20b, Hmga1, Hmga2, Hmgb1, Hmgb2, Hmgb3, Hmgcl, Hmgcll1, Hmgcr, Hmgcs1,
Hmgcs2, Hmgn1, Hmgn2, Hmgn3, Hmgn5, Hmgxb3, Hmgxb4, Hmmr, Hmox1, Hmox2, Hmx1, Hmx2, Hmx3, Hnf1a, Hnf1b, Hnf4a, Hnmt, Hnrnpa0, Hnrnpa1, Hnrnpa2b1, Hnrnpa3, Hnrnpab, Hnrnpc, Hnrnpd, Hnrnpdl,
Hnrnpf, Hnrnph1, Hnrnph2, Hnrnph3, Hnrnpk, Hnrnpl, Hnrnpll, Hnrnpm, Hnrnpr, Hnrnpu, Hnrnpul1, Hnrnpul2, Hoga1, Homer1, Homer2, Homer3, Homez, Hook1, Hook2, Hook3, Hopx, Hormad1, Hormad2, Hoxa1, Hoxa10,
Hoxa11, Hoxa2, Hoxa3, Hoxa4, Hoxa5, Hoxa6, Hoxa7, Hoxa9, Hoxb1, Hoxb13, Hoxb2, Hoxb3, Hoxb4, Hoxb5, Hoxb6, Hoxb7, Hoxb8, Hoxb9, Hoxc10, Hoxc11, Hoxc12, Hoxc13, Hoxc4, Hoxc5, Hoxc6,
Hoxc8, Hoxc9, Hoxd1, Hoxd10, Hoxd12, Hoxd13, Hoxd3, Hoxd4, Hoxd8, Hoxd9, Hp1bp3, Hpca, Hpcal1, Hpcal4, Hpd, Hpdl, Hpf1, Hpgd, Hpgds, Hpn, Hprt1, Hps1, Hps3, Hps4, Hps5,
Hps6, Hpse, Hpse2, Hr, Hras, Hrct1, Hrh1, Hrh2, Hrh3, Hrk, Hrnr, Hrob, Hs1bp3, Hs2st1, Hs3st1, Hs3st2, Hs3st3a1, Hs3st3b1, Hs3st4, Hs3st5, Hs3st6, Hs6st1, Hs6st2, Hs6st3, Hsbp1,
Hscb, Hsd11b1, Hsd11b2, Hsd17b1, Hsd17b10, Hsd17b11, Hsd17b12, Hsd17b14, Hsd17b3, Hsd17b4, Hsd17b7, Hsd17b8, Hsd3b1, Hsd3b5, Hsd3b7, Hsdl1, Hsdl2, Hsf1, Hsf2, Hsf2bp, Hsf4, Hsf5, Hsh2d, Hsp90aa1, Hsp90ab1,
Hsp90b1, Hspa12a, Hspa12b, Hspa13, Hspa14, Hspa1a, Hspa1b, Hspa1l, Hspa2, Hspa4, Hspa4l, Hspa5, Hspa8, Hspa9, Hspb1, Hspb2, Hspb3, Hspb6, Hspb7, Hspb8, Hspb9, Hspbap1, Hspbp1, Hspd1, Hspe1,
Hspg2, Hsph1, Htatsf1, Htr1a, Htr1b, Htr1d, Htr1f, Htr2a, Htr2b, Htr2c, Htr3a, Htr3b, Htr4, Htr5a, Htr5b, Htr6, Htr7, Htra1, Htra2, Htra3, Htra4, Hunk, Hus1, Hus1b, Huwe1
